WAY-311745
Homo sapiens, Probes & Drugs

Targets (4):
- RECQL (RecQ like helicase): biochemical pActivity 4.45
- MAPT (microtubule associated protein tau): biochemical pActivity 4.4
- LMNA (lamin A/C): biochemical pActivity 4.9
- AMPC: biochemical pActivity 4.5
